IL15RA (Homo sapiens): relations recorded in MSigDB transcription factor motif sets

IL15RA has its expression controlled by ARNT; IRF1; IRF2; MYC.